Organism: Sus scrofa
Source: Gene Ontology annotations
Aspect: biological process
Evidence codes: IEA electronic annotation

Genes annotated directly (1):
- RB1 (RB transcriptional corepressor 1): involved in, IEA

Further genes annotated to more specific terms (1):
- AURKB (aurora kinase B)

GO term: sister chromatid biorientation
The cell cycle process in which sister chromatids establish stable attachments to microtubules emanating from opposite spindle poles.
Identifier: GO:0031134
Synonyms: chromosome biorientation; sister kinetochore biorientation
Parent terms: is a attachment of spindle microtubules to kinetochore; part of sister chromatid segregation
Child terms with annotated genes: mitotic sister chromatid biorientation (1)
